Organism: Mus musculus
Source: miEAA, NPInter mature

microRNAs (3):
- mmu-miR-300-3p
- mmu-miR-1931
- mmu-miR-22-3p

microRNA set: Cggbp1
